Organism: Homo sapiens
Source: Harmonizome dataset COMPARTMENTS Text-mining Protein Localization Evidence Scores
Set type: cellular component
Association: protein-cellular component associations from automated text-mining of biomedical literature
Measurement: association by text-mining

Genes (21):
ECEL1, EIF3A, HMGB3, ATRX, CBX5, SMARCA2, SMARCA4, H4C5, H4C3, H4C14, H4C15, H4C2, H4C1, H4C8, H4C9, H4C6, H4C12, H4C4, H4C11, H4C13, H4C16

Gene set: beta-heterochromatin
A diffusely banded region of heterochromatin located between euchromatin and alpha-heterochromatin in the polytene chromosome chromocenter; normally replicated during polytenization. (Gene Ontology, GO_0005722)
